# combined oxidative phosphorylation deficiency 23

Organism: Homo sapiens
Source: Alliance of Genome Resources disease annotations
Evidence codes: IAGP association of genotype and phenotype

A combined oxidative phosphorylation deficiency characterized by early childhood onset of hypertrophic cardiomyopathy and/or neurologic symptoms, including hypotonia and delayed psychomotor development that has material basis in homozygous or compound heterozygous mutation in the GTPBP3 gene on chromosome 19p13.11.

Associated genes (1):
- GTPBP3 (GTP binding protein 3, mitochondrial): implicated, IAGP

Identifier: DOID:0111500
Synonyms: COMBINED OXIDATIVE PHOSPHORYLATION DEFECT TYPE 23; COXPD23; GTPBP3-related condition; GTPBP3-RELATED DISORDERS
Parent terms: is a autosomal recessive disease; is a combined oxidative phosphorylation deficiency
